GO term: ethanolamine kinase activity
Species: Bos taurus
Database: Gene Ontology annotations
Description: Catalysis of the reaction: ATP + ethanolamine = ADP + 2 H+ + phosphoethanolamine.
Identifier: GO:0004305
Parent terms: is a kinase activity; is a phosphotransferase activity, alcohol group as acceptor
Aspect: molecular function
Evidence codes: IBA biological aspect of ancestor; IEA electronic annotation

Genes annotated directly: enables, IEA; IBA (4):
CHKA, ETNK2, CHKB, ETNK1
